abnormal oligodendrocyte apoptosis
Mus musculus, Mouse Genome Informatics, Mammalian Phenotype annotations of single-gene genotypes

change in the timing or the number of oligodendrocytes undergoing programmed cell death

Identifier: MP:0010205
Synonyms: abnormal oligodendroglial cell apoptosis; abnormal oligoglia apoptosis; abnormal oligoglial cell apoptosis
Parent terms: is a abnormal oligodendrocyte physiology; is a abnormal glial cell apoptosis

Genes whose perturbation gives this phenotype (4):
- Tnfrsf21 (tumor necrosis factor receptor superfamily, member 21): Tnfrsf21<tm1Arte>/Tnfrsf21<tm1Arte> PMID:21725297
- Tenm4 (teneurin transmembrane protein 4): Tenm4<Tg(Col2a1-Hspg2)2Yoya>/Tenm4<Tg(Col2a1-Hspg2)2Yoya> PMID:22915103
- Cntf (ciliary neurotrophic factor): Cntf<tm1Mpin>/Cntf<tm1Mpin> PMID:12042814
- Pycr2 (pyrroline-5-carboxylate reductase family, member 2): Pycr2<tm1.1Brre>/Pycr2<tm1.1Brre> PMID:32330411
